Organism: Rattus norvegicus
Source: Alliance of Genome Resources disease annotations
Further genes annotated only to more specific terms: 2580
Evidence codes: IAGP association of genotype and phenotype; IEA electronic annotation; IEP expression pattern

Associated genes (67):
- Apoa4 (apolipoprotein A4): marker via orthology, IEA based on APOA4 (Hsa)
- Hp (haptoglobin): marker via orthology, IEA based on HP (Hsa)
- Ndufb5 (NADH:ubiquinone oxidoreductase subunit B5): marker, IEP PMID:26790384
- Ccl12 (C-C motif chemokine ligand 12): marker via orthology, IEA based on CCL2 (Hsa)
- Gys1 (glycogen synthase 1): implicated via orthology, IEA based on GYS1 (Hsa)
- Gnb2 (G protein subunit beta 2): implicated via orthology, IEA based on gpb-1 (Cel)
- Dll4 (delta like canonical Notch ligand 4): marker via orthology, IEA based on DLL4 (Hsa)
- Gnb3 (G protein subunit beta 3): implicated via orthology, IEA based on gpb-1 (Cel)
- Eef1g (eukaryotic translation elongation factor 1 gamma): implicated via orthology, IEA based on eef-1G (Cel)
- Tlr9 (toll-like receptor 9): implicated via orthology, IEA based on TLR9 (Hsa)
- Mapk13 (mitogen activated protein kinase 13): implicated via orthology, IEA based on pmk-1 (Cel), pmk-2 (Cel)
- Gnb4 (G protein subunit beta 4): implicated via orthology, IEA based on gpb-1 (Cel)
- Arnt2 (aryl hydrocarbon receptor nuclear translocator 2): implicated via orthology, IEA based on aha-1 (Cel)
- Fto (FTO, alpha-ketoglutarate dependent dioxygenase): implicated via orthology, IEA based on FTO (Hsa)
- Acadm (acyl-CoA dehydrogenase medium chain): implicated via orthology, IEA based on acdh-8 (Cel)
- Map2k1 (mitogen activated protein kinase kinase 1): implicated via orthology, IEA based on MAP2K1 (Hsa)
- Dbi-ps3 (diazepam binding inhibitor, acyl-CoA binding protein, pseudogene 3): implicated via orthology, IEA based on ACB1 (Sce)
- Ghrl (ghrelin and obestatin prepropeptide): marker via orthology, IEA based on GHRL (Hsa)
- Ubr1 (ubiquitin protein ligase E3 component n-recognin 1): implicated via orthology, IEA based on UBR1 (Hsa)
- Mapk12 (mitogen-activated protein kinase 12): implicated via orthology, IEA based on pmk-1 (Cel), pmk-2 (Cel)
- Gpx3 (glutathione peroxidase 3): marker via orthology, IEA based on GPX3 (Hsa)
- Mpo (myeloperoxidase): implicated via orthology, IEA based on MPO (Hsa)
- Hspa1a (heat shock protein family A (Hsp70) member 1A): marker via orthology, IEA based on HSPA1A (Hsa)
- Lipg (lipase G, endothelial type): implicated via orthology, IEA based on LIPG (Hsa)
- Hsp90aa1-ps16 (heat shock protein 90 alpha family class A member 1, pseudogene 16): implicated via orthology, IEA based on hsp-90 (Cel)
- Xdh (xanthine dehydrogenase): implicated via orthology, IEA based on XDH (Hsa)
- Adipoq (adiponectin, C1Q and collagen domain containing): marker via orthology, IEA based on ADIPOQ (Hsa)
- Gstt1 (glutathione S-transferase theta 1): implicated via orthology, IEA based on GSTT1 (Hsa)
- Ddah1 (dimethylarginine dimethylaminohydrolase 1): implicated via orthology, IEA based on DDAH1 (Hsa)
- Gnb1 (G protein subunit beta 1): implicated via orthology, IEA based on gpb-1 (Cel)
- Cfh (complement factor H): implicated via orthology, IEA based on CFH (Hsa)
- Lepr (leptin receptor): implicated, IAGP PMID:28746409; IAGP PMID:32710530; IAGP PMID:33568522
- Mapk11 (mitogen-activated protein kinase 11): implicated via orthology, IEA based on pmk-1 (Cel), pmk-2 (Cel)
- Plaur (plasminogen activator, urokinase receptor): marker via orthology, IEA based on PLAUR (Hsa)
- Npas1 (neuronal PAS domain protein 1): implicated via orthology, IEA based on hif-1 (Cel)
- Apob (apolipoprotein B): marker via orthology, IEA based on APOB (Hsa)
- Hsp90aa1 (heat shock protein 90 alpha family class A member 1): implicated via orthology, IEA based on hsp-90 (Cel)
- Fgb (fibrinogen beta chain): implicated via orthology, IEA based on FGB (Hsa)
- Ccnb2 (cyclin B2): implicated via orthology, IEA based on cyb-2.1 (Cel)
- Gpx1 (glutathione peroxidase 1): implicated via orthology, IEA based on GPX1 (Hsa)
- Hif3a (hypoxia inducible factor 3 subunit alpha): implicated via orthology, IEA based on hif-1 (Cel)
- Mthfr (methylenetetrahydrofolate reductase): implicated via orthology, IEA based on MTHFR (Hsa)
- Cd40lg (CD40 ligand): marker via orthology, IEA based on CD40LG (Hsa)
- Hif1a (hypoxia inducible factor 1 subunit alpha): implicated via orthology, IEA based on hif-1 (Cel)
- Epas1 (endothelial PAS domain protein 1): implicated via orthology, IEA based on hif-1 (Cel)
- Ccl2 (C-C motif chemokine ligand 2): marker via orthology, IEA based on CCL2 (Hsa)
- Mapk14 (mitogen activated protein kinase 14): implicated via orthology, IEA based on pmk-1 (Cel), pmk-2 (Cel)
- Dbil5 (diazepam binding inhibitor-like 5): implicated via orthology, IEA based on ACB1 (Sce)
- Usf1 (upstream transcription factor 1): implicated via orthology, IEA based on USF1 (Hsa)
- Ppargc1a (PPARG coactivator 1 alpha): implicated via orthology, IEA based on PPARGC1A (Hsa)
- Ptgs2 (prostaglandin-endoperoxide synthase 2): implicated via orthology, IEA based on PTGS2 (Hsa)
- Hsp90b1 (heat shock protein 90 beta family member 1): implicated via orthology, IEA based on enpl-1 (Cel)
- Npas3 (neuronal PAS domain protein 3): implicated via orthology, IEA based on hif-1 (Cel)
- Enpp1 (ectonucleotide pyrophosphatase/phosphodiesterase 1): implicated via orthology, IEA based on ENPP1 (Hsa)
- Agt (angiotensinogen): implicated via orthology, IEA based on AGT (Hsa)
- Ager (advanced glycosylation end product-specific receptor): implicated via orthology, IEA based on AGER (Hsa) | marker, IEP PMID:20056977
- Crp (C-reactive protein): marker via orthology, IEA based on CRP (Hsa)
- Pparg (peroxisome proliferator-activated receptor gamma): implicated via orthology, IEA based on PPARG (Hsa)
- Hsp90ab1-ps13 (heat shock protein 90 alpha family class B member 1, pseudogene 13): implicated via orthology, IEA based on hsp-90 (Cel)
- Kif6 (kinesin family member 6): implicated via orthology, IEA based on KIF6 (Hsa)
- Ccnb1 (cyclin B1): implicated via orthology, IEA based on cyb-2.1 (Cel), cyb-2.2 (Cel)
- Arnt (aryl hydrocarbon receptor nuclear translocator): implicated via orthology, IEA based on aha-1 (Cel)
- Notch1 (notch receptor 1): marker via orthology, IEA based on NOTCH1 (Hsa)
- Dbi (diazepam binding inhibitor, acyl-CoA binding protein): implicated via orthology, IEA based on ACB1 (Sce)
- Hsp90ab1 (heat shock protein 90 alpha family class B member 1): implicated via orthology, IEA based on hsp-90 (Cel)
- Zic3 (Zic family zinc finger 3): implicated via orthology, IEA based on ZIC3 (Hsa)
- Gipr (gastric inhibitory polypeptide receptor): implicated via orthology, IEA based on GIPR (Hsa)

Disease: cardiovascular system disease
A disease of anatomical entity which occurs in the blood, heart, blood vessels or the lymphatic system that passes nutrients (such as amino acids and electrolytes), gases, hormones, blood cells or lymph to and from cells in the body to help fight diseases and help stabilize body temperature and pH to maintain homeostasis.
Identifier: DOID:1287
Synonyms: cardiovascular disease; cardiovascular diseases; disease of subdivision of hemolymphoid system
Parent terms: is a disease of anatomical entity
Child terms with annotated genes: autoimmune disease of cardiovascular system (118); cardiovascular organ benign neoplasm (73); heart disease (1711); cardiovascular cancer (38); vascular disease (1981); Cardiovascular Abnormalities (470)
